Organism: Homo sapiens
Source: Gene Ontology annotations
Aspect: biological process
Evidence codes: IEA electronic annotation

Genes annotated directly (1):
- SLC18A2 (solute carrier family 18 member A2): involved in, IEA

GO term: serotonin secretion by mast cell
The regulated release of serotonin by a mast cell or group of mast cells.
Identifier: GO:0002552
Parent terms: is a serotonin secretion involved in inflammatory response; is a establishment of localization in cell; is a exocytic process; part of mast cell degranulation
